# LYL1 (LYL1 basic helix-loop-helix family member) (part 4 of 5)

Organism: Homo sapiens
Source: GTRD 20.06
Method: at least one ChIP-seq meta-cluster of the factor in the promoter, -1000 to +100 bp from the transcription start site

Bound genes, continued:
LOC124900256 LOC124900269 LOC124900270 LOC124900275 LOC124900311 LOC124900316 LOC124900339 LOC124900375 LOC124900394 LOC124900414 LOC124900428 LOC124900429 LOC124900449 LOC124900476 LOC124900526 LOC124900553 LOC124900557 LOC124900558 LOC124900562 LOC124900824 LOC124900890 LOC124901355 LOC124901405 LOC124901508 LOC124901524
LOC124901990 LOC124902280 LOC124902439 LOC124902453 LOC124902542 LOC124902629 LOC124902888 LOC124902923 LOC124903031 LOC124903567 LOC124904039 LOC124904115 LOC124904154 LOC124904362 LOC124904642 LOC124904669 LOC124904671 LOC124904687 LOC124904795 LOC124904890 LOC124904917 LOC124904963 LOC124905170 LOC124905349 LOC124906142
LOC124906209 LOC124906379 LOC124906712 LOC124907725 LOC127814295 LOC196469 LOC317727 LOC388282 LOC389602 LOC392180 LOC645482 LOC646548 LOC730668 LOH12CR2 LONP1 LONRF3 LOXHD1 LOXL2 LOXL2-AS1 LOXL3 LOXL4 LPAR1 LPAR5 LPCAT1 LPCAT3
LPCAT4 LPP LPP-AS2 LPXN LRATD2 LRBA LRCH1 LRCH3 LRCH4 LRFN2 LRFN3 LRFN4 LRG1 LRGUK LRIF1 LRIG2 LRIG2-DT LRIG3 LRIG3-DT LRMDA LRP1-AS LRP10 LRP11-AS1 LRP12 LRP1B
LRP3 LRP6 LRPPRC LRRC1 LRRC14 LRRC17 LRRC23 LRRC27 LRRC28 LRRC32 LRRC34 LRRC34P2 LRRC37A15P LRRC37A5P LRRC37A7P LRRC4 LRRC40 LRRC41 LRRC45 LRRC46 LRRC51 LRRC52-AS1 LRRC56 LRRC57 LRRC58
LRRC61 LRRC7 LRRC70 LRRC71 LRRC74B LRRC75A LRRC77P LRRC8A LRRC8B LRRC8C LRRC8C-DT LRRC8D LRRC9 LRRCC1 LRRFIP2 LRRIQ1 LRRIQ3 LRRK1 LRRK2 LRRTM3 LRSAM1 LRWD1 LSAMP LSG1 LSM1
LSM10 LSM14B LSM2 LSM3 LSM5 LSM7 LSM8 LSP1 LSR LSS LST1 LTAP1 LTB4R LTBP1 LTBP3 LTBP4 LTBR LTC4S LTF LTO1 LUC7L2 LUCAT1 LUZP1 LXN LY6K
LY75 LY75-CD302 LY86-AS1 LY9 LYAR LYG2 LYL1 LYN LYNX1 LYPD6B LYPD8 LYPLA1 LYPLA2 LYPLAL1 LYPLAL1-DT LYRM1 LYRM2 LYRM4 LYRM7 LYSET LYSMD1 LYSMD3 LYSMD4 LYST LYVE1
LZIC LZTFL1 LZTS2 LZTS3 M1AP M6PR MACF1 MACIR MACO1 MACROD2 MAD1L1 MAD2L1 MAD2L1BP MADCAM1 MADD MAEA MAF MAF1 MAFA MAFG MAG MAGED2 MAGEF1 MAGI1-IT1 MAGI3
MAGOH MAGOH-DT MAGOHB MAIP1 MAK MAK16 MAL2 MALAT1 MALL MALRD1 MALRD1-AS1 MALSU1 MALT1 MALT1-AS1 MAML1 MAML3 MAMSTR MAN1B1 MAN1B1-DT MAN1C1 MAN2A1 MAN2A2 MAN2C1 MANBA MANBAL
MANEA MANEA-DT MANEAL MANF MANSC1 MAOA MAP1A MAP1LC3A MAP1LC3B MAP1LC3B2 MAP1S MAP2K1 MAP2K2 MAP2K3 MAP2K5 MAP2K5-DT MAP2K6 MAP2K7 MAP3K1 MAP3K11 MAP3K12 MAP3K13 MAP3K14 MAP3K19 MAP3K20
MAP3K3 MAP3K4 MAP3K5 MAP3K7 MAP3K8 MAP3K9 MAP3K9-DT MAP4 MAP4K1 MAP4K2 MAP4K3 MAP4K3-DT MAP4K4 MAP4K5 MAP7 MAP7-AS1 MAPK1 MAPK10 MAPK11 MAPK12 MAPK14 MAPK1IP1L MAPK4 MAPK6 MAPK6-DT
MAPK7 MAPK8IP3 MAPKAP1 MAPKAPK2 MAPKAPK3 MAPKAPK5 MAPKAPK5-AS1 MAPKBP1 MAPRE2 MAPRE3 MARCHF1 MARCHF10 MARCHF2 MARCHF3 MARCHF6 MARCHF6-DT MARCHF7 MARCHF8 MARCKSL1 MARCO MARF1 MARK2 MARK3 MARK4 MARS1
MARVELD1 MASP1 MAST1 MAST3 MAST4 MASTL MAT2A MATCAP1 MATCAP2 MATK MATN1-AS1 MATN2 MATR3 MAU2 MAVS MAX MAZ MB MBD1 MBD2 MBD3 MBD4 MBD5 MBD6 MBLAC1
MBLAC2 MBNL1 MBNL2 MBOAT1 MBOAT4 MBOAT7 MBP MBTD1 MBTPS1 MC1R MCAM MCAT MCC MCCC1 MCCC2 MCEE MCEMP1 MCF2L MCF2L2 MCFD2 MCL1 MCM10 MCM2 MCM3 MCM3AP
MCM3AP-AS1 MCM4 MCM5 MCM6 MCM7 MCM8 MCM8-AS1 MCM9 MCMBP MCOLN1 MCOLN2 MCPH1 MCRIP1 MCRIP2 MCRS1 MCTP1 MCTP2 MCTS1 MCUB MDC1 MDFI MDFIC MDH1 MDH2 MDK
MDM2 MDM4 MDP1 ME2 ME3 MEAF6 MEAK7 MECP2 MECR MED1 MED10 MED12L MED13 MED13L MED14 MED15 MED16 MED17 MED18 MED20 MED23 MED24 MED25 MED26 MED27
MED28 MED28-DT MED29 MED30 MED31 MED4 MED8 MEF2A MEF2C MEF2C-AS1 MEF2C-AS2 MEF2D MEFV MEGF10 MEGF6 MEGF9 MEI1 MEIS1 MEIS2 MELK MEMO1 MEP1B MEPCE MESD MESP2
MEST MET Metazoa_SRP METTL1 METTL13 METTL14 METTL14-DT METTL15 METTL21A METTL23 METTL24 METTL25 METTL25B METTL26 METTL2A METTL2B METTL3 METTL4 METTL5 METTL6 METTL8 MEX3A MEX3B MEX3C MEX3D
MFAP1 MFAP2 MFAP3 MFAP4 MFF MFF-DT MFGE8 MFN1 MFNG MFSD1 MFSD11 MFSD2A MFSD6 MFSD8 MGAT1 MGAT2 MGAT3 MGAT4A MGAT4B MGAT5 MGC16275 MGLL MGME1 MGRN1 MGST1
MGST2 MGST3 MIA2 MIA2-AS1 MIA3 MIATNB MIB1 MIB2 MICAL2 MICAL3 MICB MICOS10 MICOS10-DT MICOS13 MICU2 MIDEAS MIDEAS-AS1 MIDN MIEN1 MIER2 MIF MIF4GD MIF4GD-DT MIGA1 MIGA2
MILIP MILR1 MINCR MINDY1 MINDY2 MINDY2-DT MINDY3 MINPP1 MIP MIPEP MIPEPP3 MIR100HG MIR1200 MIR1205 MIR1206 MIR1207 MIR1208 MIR1246 MIR1260A MIR1284 MIR1285-1 MIR1302-3 MIR140 MIR142HG MIR145
MIR146B MIR150 MIR151A MIR1538 MIR181B2 MIR182 MIR191 MIR1915 MIR1915HG MIR193BHG MIR194-2HG MIR199B MIR200C MIR200CHG MIR210 MIR210HG MIR2113HG MIR2114 MIR2115 MIR223HG MIR22HG MIR23A MIR27A MIR30B MIR3116-1
MIR3119-2 MIR3124 MIR3142HG MIR3143 MIR3154 MIR3155A MIR3160-2 MIR3167 MIR3178 MIR3190 MIR3199-2 MIR3202-2 MIR320A MIR320B1 MIR325HG MIR3613 MIR3659HG MIR3665 MIR3667HG MIR3678 MIR3680-1 MIR3680-2 MIR3681HG MIR3682 MIR375
MIR378D2HG MIR3910-2 MIR3913-1 MIR3925 MIR3928 MIR3934 MIR3935 MIR3939 MIR3945 MIR425 MIR4257 MIR4258 MIR4309 MIR4323 MIR4324 MIR4422HG MIR4425 MIR4432HG MIR4434 MIR4435-2HG MIR4437 MIR4443 MIR4449 MIR4453HG MIR4458HG
MIR4476 MIR4477A MIR4479 MIR4482 MIR4487 MIR4500HG MIR4502 MIR4505 MIR4512 MIR4513 MIR4515 MIR4519 MIR4522 MIR4530 MIR4531 MIR4634 MIR4638 MIR4645 MIR4653 MIR4659B MIR4666A MIR4674 MIR4706 MIR4708 MIR4710
MIR4727 MIR4730 MIR4733 MIR4733HG MIR4734 MIR4736 MIR4744 MIR4754 MIR4757 MIR4766 MIR4769 MIR4777 MIR4783 MIR4795 MIR4999 MIR5087 MIR5091 MIR5093 MIR5188 MIR518E MIR5191 MIR5194 MIR548AA1 MIR548AL MIR548AW
MIR548H2 MIR550B1 MIR5588 MIR5683 MIR5696 MIR584 MIR6068 MIR6070 MIR6089 MIR609 MIR615 MIR638 MIR641 MIR6499 MIR659 MIR6757 MIR6781 MIR6790 MIR6813 MIR6814 MIR6825 MIR6867 MIR7-2 MIR7152 MIR7155
MIR7156 MIR759 MIR760 MIR762HG MIR7849 MIR7850 MIR8058 MIR8070 MIR873 MIR874 MIR9-1 MIR9-1HG MIR9-3HG MIR924HG MIR933 MIR942 MIR99AHG MIRLET7D MIRLET7I MIRLET7IHG MIS12 MIS18A MIS18BP1 MISFA MISO1
MISP3 MITD1 MITF MIX23 MKKS MKLN1 MKLN1-AS MKNK1 MKRN1 MKRN2 MKRN3 MKS1 MKX MLC1 MLEC MLF1 MLF1-DT MLF2 MLH3 MLKL MLLT10 MLLT3 MLNR MLST8 MLX
MLXIPL MLYCD MMAB MMACHC MMADHC MMP15 MMP16 MMP2 MMP24 MMP28 MMP7 MMP8 MMRN1 MMRN2 MMS19 MMS22L MMUT MNAT1 MND1 MNMIP1 MNS1 MNT MOAP1 MOB1B MOB2
MOB3A MOB3B MOB3C MOCOS MOCS2 MOCS2-DT MOCS3 MOK MON1B MORC2 MORC2-AS1 MORC3 MORF4L1 MORF4L2 MORN1 MORN2 MORN4 MORN5 MOSPD3 MOV10L1 MPC1 MPG MPHOSPH10 MPHOSPH8 MPHOSPH9
MPI MPIG6B MPL MPLKIP MPO MPP1 MPP2 MPP3 MPP7 MPPE1 MPST MPV17 MPV17L2 MPZ MPZL1 MPZL2 MR1 MRAS MRE11 MREG MRFAP1 MRFAP1L1 MRFAP1L2 MRGPRX2 MRM1
MRM3 MRNIP MRNIP-DT MROH1 MROH2A MROH5 MROH7 MROH7-TTC4 MROH8 MRPL1 MRPL12 MRPL16 MRPL18 MRPL19 MRPL2 MRPL20-AS1 MRPL21 MRPL27 MRPL3 MRPL30 MRPL32 MRPL33 MRPL34 MRPL35P1 MRPL36
MRPL38 MRPL39 MRPL40 MRPL42P6 MRPL43 MRPL44 MRPL46 MRPL47 MRPL51 MRPL52 MRPL53 MRPL54 MRPL55 MRPL57 MRPL58 MRPL9 MRPS10 MRPS10P1 MRPS11 MRPS12 MRPS14 MRPS15 MRPS15P1 MRPS16 MRPS17
MRPS18C MRPS21 MRPS22 MRPS23 MRPS24 MRPS25 MRPS26 MRPS27 MRPS28 MRPS30 MRPS30-DT MRPS31 MRPS31P5 MRPS33 MRPS5 MRPS7 MRRF MRS2 MRTFA MRTFB MS4A14 MS4A3 MS4A4A MS4A5 MS4A6A
MS4A7 MSANTD1 MSANTD2 MSANTD2-AS1 MSANTD3 MSH2 MSH5 MSH5-SAPCD1 MSH6 MSI2 MSL1 MSL2 MSL3 MSMO1 MSMP MSN MSR1 MSRB1 MSRB3 MST1 MSTO1 MSX2 MT-ATP6 MT-ATP8 MT-CO1
MT-ND1 MT-ND4 MT-ND5 MT-ND6 MT-RNR1 MT-RNR2 MT-TA MT-TC MT-TE MT-TF MT-TH MT-TK MT-TL1 MT-TL2 MT-TN MT-TP MT-TQ MT-TS1 MT-TS2 MT-TT MT-TV MT-TW MT-TY MT1G MT2A
MTA1 MTA1-DT MTA2 MTAP MTARC2 MTBP MTCH1 MTCH2 MTCL2 MTCO1P12 MTCO2P5 MTCO3P12 MTCP1 MTDH MTERF1 MTERF3 MTERF4 MTF1 MTF2 MTFP1 MTFR1L MTFR2 MTG1 MTG2 MTHFD1
MTHFD1L MTHFD2 MTHFD2L MTHFR MTHFS MTHFSD MTIF2 MTMR12 MTMR14 MTMR2 MTMR3 MTMR4 MTMR7 MTMR9 MTND1P15 MTND3P24 MTND4LP31 MTND4P24 MTND5P11 MTO1 MTOR MTPN MTRES1 MTRF1L MTRFR
MTRR MTSS1 MTTP MTURN MTX2 MUC12-AS1 MUCL1 MUL1 MUS81 MUTYH MVB12A MVB12B MVD MVK MX1 MX2 MXD3 MXI1 MXRA7 MYADM MYB MYBBP1A MYBPC1 MYBPH MYC
MYCBP MYCBP2 MYCBP2-AS1 MYCBPAP MYCL MYCT1 MYD88 MYG1 MYH15 MYH9 MYH9-DT MYL12-AS1 MYL12A MYL12B MYL4 MYL6 MYL6B MYLIP MYLK MYLK3 MYNN MYO10 MYO15B MYO18A MYO18B
MYO19 MYO1A MYO1B MYO1C MYO1D MYO1E MYO1F MYO1G MYO3A MYO3B-AS1 MYO5A MYO5B MYO5C MYO6 MYO7A MYO7B MYO9A MYO9A-AS1 MYO9B MYOF MYOM2 MYOM3 MYOZ3 MYPOP MYRFL
MYRIP MZB1 MZF1 MZT2B N4BP2L2 N4BP3 NAA15 NAA16 NAA20 NAA25 NAA30 NAA35 NAA38 NAA40 NAA50 NAA50P2 NAA80 NAALADL2 NAB1 NAB2 NABP1 NACA2 NACAP2 NACAP6 NACC1
NADK NADK2 NADSYN1 NAE1 NAGA NAGK NAGLU NAIF1 NAIP NALCN-AS1 NALF2 NALT1 NAMPTP1 NANOGP6 NANOS3 NANP NANS NAP1L1 NAP1L1P1 NAP1L4 NAPA NAPEPLD NAPG NAPSB NARF-AS2
NARS1 NARS2 NAT1 NAT10 NAT8 NAXD NAXE NBEAL1 NBEAL2 NBN NBPF1 NBPF12 NBPF15 NBPF25P NBPF26 NBR1 NCALD NCAM1 NCAM1-AS2 NCAM2 NCAPD2 NCAPG2 NCAPH NCBP1 NCBP2
NCBP2AS2 NCBP3 NCEH1 NCF2 NCF4 NCK1 NCK1-DT NCKAP1L NCKAP5-AS1 NCKAP5L NCKIPSD NCLN NCMAP NCOA1 NCOA2 NCOA3 NCOA4 NCOA6 NCOA7 NCOR1 NCOR1P3 NCOR2 NCR1 NCR3LG1 NDC1
NDC80 NDE1 NDEL1 NDFIP1 NDFIP2 NDFIP2-AS1 NDNF NDRG1 NDRG2 NDRG4 NDST1 NDST3 NDUFA11 NDUFA12 NDUFA13 NDUFA2 NDUFA5 NDUFA6 NDUFA6-DT NDUFA7 NDUFA8 NDUFA9 NDUFAF3 NDUFAF5 NDUFAF6
NDUFAF8 NDUFB1 NDUFB10 NDUFB2 NDUFB2-AS1 NDUFB3 NDUFB5 NDUFB7 NDUFB9 NDUFC1 NDUFC2 NDUFC2-KCTD14 NDUFS1 NDUFS2 NDUFS3 NDUFS5 NDUFS6 NDUFS7 NDUFV1 NDUFV1-DT NDUFV2 NDUFV2-AS1 NDUFV3 NEAT1 NECAB3
NECAP2 NECTIN1 NECTIN3 NECTIN4 NEDD1 NEDD4 NEDD8 NEDD8-MDP1 NEDD9 NEIL1 NEIL2 NEIL3 NEK11 NEK4 NEK4P2 NEK5 NEK6 NEK7 NEK8 NEK9 NELFA NELFB NELFE NELL2 NEMP1
NEMP2 NEMP2-DT NENF NEO1 NEPRO-AS1 NET1 NETO2 NEU1 NEU3 NEU4 NEUID NEURL2 NEURL3 NEURL4 NEUROG2 NF1 NFAM1 NFASC NFAT5 NFATC1 NFATC2 NFATC2IP NFATC3 NFATC4 NFE2
NFE2L1 NFE2L1-DT NFE2L2 NFE2L3 NFE4 NFIA-AS1 NFIB NFIC NFIL3 NFIX NFKB2 NFKBIA NFKBIB NFKBID NFKBIZ NFRKB NFS1 NFU1 NFX1 NFXL1 NFYA NFYC NGEF NGF-AS1 NGFR
NGLY1 NGRN NHERF2 NHLRC2 NHLRC3 NHLRC4 NHSL1 NIBAN1 NIBAN2 NIBAN3 NICN1 NICOL1 NID2 NIF3L1 NIFK NIFK-AS1 NIN NINJ2 NINJ2-AS1 NIP7 NIPA1 NIPA2 NIPAL1 NIPAL2 NIPBL
NIPSNAP1 NIPSNAP2 NIPSNAP3A NISCH NIT1 NIT2 NKAIN1 NKAIN2 NKAIN4 NKAPD1 NKD1 NKG7 NKIRAS2 NKPD1 NKRF NLE1 NLGN1 NLK NLRC3 NLRC5 NLRP1 NLRP12 NLRP2 NLRP3 NLRP7
NLRX1 NMB NME1 NME1-NME2 NME2 NME6 NME7 NMNAT1 NMNAT3 NMRAL1 NMRK1 NMT1 NMT2 NMU NNMT NNT NOA1 NOAZFP NOB1 NOBOX NOC2L NOC3L NOC4L NOCT NOD1
NOG NOL11 NOL3 NOL4 NOL4L NOL6 NOL8 NOLC1 NOP10 NOP2 NOP53 NOP56 NOP58 NOP9 NORAD NOS1AP NOS3 NOSIP NOSTRIN NOTCH1 NOTCH2 NOTCH2NLA NOTCH4 NOTUM NOX5
NPAS1 NPAS3 NPAS4 NPAT NPC1 NPC2 NPEPPS NPEPPSP1 NPHP3 NPHP3-ACAD11 NPHP3-AS1 NPHP4 NPL NPLOC4 NPM2 NPM3 NPPB NPR3 NPRL2 NPTN NPTX1 NPY NQO1 NQO1-DT NQO2
NQO2-AS1 NR1H3 NR1H4 NR2C1 NR2C2 NR2C2AP NR2F1 NR3C1 NR4A2 NR6A1 NRAD1 NRAV NRBP1 NRCAM NRDC NRDE2 NREP NRG4 NRGN NRIP1 NRIP3-DT NRM NRN1 NRN1L NRP1
NRP2 NRROS NRSN2-AS1 NRXN1 NRXN3 NSA2 NSD2 NSD3 NSFL1C NSG1 NSG2 NSL1 NSMAF NSMCE1 NSMCE1-DT NSMCE2 NSMCE4A NSMF NSRP1 NSUN2 NSUN3 NSUN4 NSUN5 NSUN6 NT5C2
NT5C3A NT5DC2 NT5DC4 NT5E NTAQ1 NTMT1 NTN4 NTNG2 NTRK1 NTSR1 NUAK2 NUB1 NUBP1 NUBP2 NUBPL NUCB2 NUCKS1 NUCLEOLIN NUDC NUDCD1 NUDCD3 NUDT1 NUDT12 NUDT14 NUDT15
NUDT17 NUDT2 NUDT21 NUDT22 NUDT4 NUDT5 NUDT6 NUDT7 NUDT9 NUF2 NUFIP1 NUMA1 NUMA1-AS1 NUMBL NUP107 NUP133 NUP153 NUP160 NUP188 NUP205 NUP210L NUP214 NUP35 NUP37 NUP42
NUP43 NUP54 NUP62 NUP85 NUP88 NUP93-DT NUP98 NUTM1 NWD1 NXF1 NXN NXPE3 NXPE4 NXPH2 NXT1 OARD1 OAS1 OAS2 OAT OAZ3 OBSL1 OCEL1 OCIAD1 OCIAD2 OCLN
OCM2 OCSTAMP ODAD1 ODAD2 ODAD3 ODAD4 ODC1 ODF2 ODR4 OGA OGFOD1 OGFOD2 OGFOD3 OGG1 OGT OIP5 OIP5-AS1 OLA1 OLAH OLFM2 OLFM3 OLMALINC OMA1 ONECUT1 ONECUT2
ONECUT3 OPA3 OPHN1 OPN3 OPRK1 OPRL1 OR10AA1P OR10Y1P OR1L4 OR2G6 OR2T4 OR2W1-AS1 OR4D8P OR4H12P OR56A5 OR56B3P OR5AO1P OR5B3 OR5P3 OR7E18P OR7E24 OR8A2P OR8B8 OR9G1 OR9G3P
ORAI3 ORC2 ORC3 ORC5 ORMDL1 ORMDL3 OS9 OSBP2 OSBPL11 OSBPL1A OSBPL3 OSBPL5 OSBPL7 OSBPL8 OSBPL9 OSCAR OSGEP OSGEPL1 OSGEPL1-AS1 OSGIN2 OSM OSMR OST4 OSTC OSTF1
OSTM1 OTUB1 OTUD5 OTUD6B-AS1 OTUD7B OTULIN OTULIN-DT OVOL1-AS1 OVOL2 OXA1L OXA1L-DT OXCT1 OXER1 OXLD1 OXNAD1 OXR1 OXSM OXSR1 P2RX1 P2RX5 P2RX5-TAX1BP3 P2RY1 P2RY10 P2RY11 P2RY14
P2RY2 P2RY6 P2RY8 P4HA1 P4HA2 P4HA3 P4HB PA2G4 PAAF1 PABIR1 PABIR2 PABPC1L PABPC4 PABPN1 PACC1 PACRG PACRGL PACS1 PACS2 PACSIN1 PACSIN2 PADI2 PAF1 PAFAH1B1 PAFAH1B3
PAFAH2 PAICS PAIP2 PAIP2B PAK1IP1 PAK2 PAK6-AS1 PALB2 PALD1 PALLD PALM PALS1 PALS2 PAM PAMR1 PAN2 PAN3 PANK1-AS1 PANK3 PANO1 PANX1 PAOX PAPOLA PAPOLG PAPPA2
PAPSS1 PAPSS2 PAQR3 PAQR4 PAQR5 PAQR8 PARAIL PARG PARK7 PARL PARLP2 PARN PARP1 PARP10 PARP15 PARP16 PARP3 PARP4 PARP6 PARP8 PARP9 PARPBP PARS2 PARVB PARVG
PATJ PATL1-DT PATZ1 PAWR PAX5 PAX8 PAX8-AS1 PAXBP1 PAXBP1-AS1 PAXIP1 PAXIP1-DT PBK PBRM1 PBX1 PBX3 PBXIP1 PC PCAT7 PCBD1 PCBD2 PCBP1 PCBP1-AS1 PCBP2 PCBP4 PCCA
PCCB PCDH1 PCDH15 PCDH7 PCDHGA3 PCDHGC3 PCED1A PCED1B PCED1B-AS1 PCF11 PCGF1 PCID2 PCIF1 PCK2 PCLAF PCM1 PCMT1 PCMTD2 PCNA PCNP PCNT PCNX1 PCNX3 PCNX4 PCNX4-DT
PCOLCE PCOLCE-AS1 PCOLCE2 PCOTH PCSK1 PCSK2 PCSK6 PCSK6-AS1 PCSK7 PCTP PCYOX1L PCYT1A PCYT1B PCYT2 PDAP1 PDCD10 PDCD11 PDCD2 PDCD6 PDCD6IP PDCD7 PDCL PDCL2 PDCL3 PDE11A
PDE1A PDE3B PDE4B PDE4C PDE4D PDE4D-AS1 PDE4DIPP6 PDE5A PDE6D PDE7A PDE8A PDF PDGFA PDGFRB PDHX PDIA3 PDIA6 PDIK1L PDK1 PDK2 PDLIM1 PDLIM2 PDLIM5 PDLIM7 PDP1
PDP2 PDPR2P PDS5A PDSS1 PDSS2 PDXDC1 PDXK PDXP PDXP-DT PDZD2 PDZD7 PDZD8 PEA15 PEAK1 PEAK3 PEAR1 PECAM1 PEDS1 PEDS1-UBE2V1 PEF1 PELATON PELI1 PELI2 PELO-AS1 PELP1
PELP1-DT PEMT PER1 PES1 PET117 PEX1 PEX11A PEX12 PEX13 PEX14 PEX16 PEX2 PEX3 PEX39 PEX5 PEX6 PEX7 PFAS PFDN1 PFDN2 PFDN4 PFKFB2 PFKFB3 PFKFB3-AS1 PFKFB4
PFKL PFKM PFKP PFN1 PFN4 PFPLP PGAM5 PGAP2 PGBD1 PGBD2 PGBD5 PGCKA1 PGD PGGHG PGGT1B PGK1 PGLS PGLS-DT PGM1 PGM2 PGM2L1 PGM3 PGP PGPEP1 PGRMC1
PGRMC2 PHACTR1 PHACTR2 PHACTR2-AS1 PHACTR4 PHAF1 PHB1 PHB1P9 PHB2 PHC1 PHC2 PHC3 PHF1 PHF12 PHF13 PHF19 PHF2 PHF20L1 PHF21A PHF5A PHF7 PHGR1 PHKA1 PHKA2 PHLDA1
PHLDA3 PHLDB1 PHLDB3 PHLPP1 PHOSPHO1 PHOSPHO2 PHPT1 PHRF1 PHTF1 PHTF2 PHYH PHYKPL PI16 PI4K2B PI4KA PIAS1 PIAS2 PIAS4 PIBF1 PICALM PIDD1 PIERCE2 PIEZO2 PIF1 PIGB
PIGBOS1 PIGC PIGG PIGK PIGL PIGM PIGO PIGO-AS1 PIGP PIGQ PIGS PIGT PIGV PIGW PIGX PIGZ PIH1D1 PIH1D2 PIK3AP1 PIK3C2A PIK3C2B PIK3CA PIK3CA-DT PIK3CB PIK3CD
PIK3CD-AS1 PIK3CD-AS2 PIK3CG PIK3IP1 PIK3R1 PIK3R2 PIK3R3 PIK3R4 PIKFYVE PILRA PIM1 PIMREG PIN1 PIN1-DT PIN4 PIP4K2A PIP4K2B PIP4P1 PIP4P2 PIP5K1A PIP5K1B PIPOX PIPSL PIRAT1 PISD
PITHD1 PITPNA-AS1 PITPNB PITPNC1 PITPNM1 PITX1-AS1 PITX2 PJA1 PJA2 PJVK PKD1 PKD2L2 PKIB PKIG PKM PKMYT1 PKN1 PKN2 PKP4 PKP4-AS1 PLA1A PLA2G12A PLA2G15 PLA2G1B PLA2G2C
PLA2G4C PLA2G6 PLAA PLAAT1 PLAAT5 PLAC8 PLAC9 PLAGL1 PLAT PLAU PLAUR PLB1 PLBD1 PLBD2 PLCB2 PLCB3 PLCD1 PLCL2 PLCXD1 PLCXD2 PLD1 PLD3 PLD4 PLEC PLEK
PLEKHA2 PLEKHA4 PLEKHA5 PLEKHA6 PLEKHA7 PLEKHA8 PLEKHA8P1 PLEKHB1 PLEKHB2 PLEKHF2 PLEKHG2 PLEKHG3 PLEKHG4 PLEKHG4B PLEKHG5 PLEKHH1 PLEKHJ1 PLEKHM1 PLEKHM1P1 PLEKHM3 PLEKHO2 PLGRKT PLIN2 PLIN4 PLK2
PLK3 PLK4 PLK5 PLLP PLOD1 PLOD2 PLOD3 PLPBP PLPP3 PLPP5 PLPP6 PLPPR2 PLPPR3 PLRG1 PLS1 PLSCR1 PLSCR2 PLSCR3 PLSCR4 PLTP PLVAP PLXDC2 PLXNA2 PLXNB1 PLXNC1
PLXNC1-AS1 PM20D2 PMEPA1 PMF1 PMFBP1 PML PMPCA PMS1 PMS2CL PMS2P3 PMS2P4 PMVK PNISR PNKD PNKP PNMT PNN PNO1 PNP PNPLA3 PNPLA8 PNPO PNPT1 PNRC1 PNRC1-DT
PNRC2 POC1A POC1B-GALNT4 POC5 PODXL2 POFUT1 POFUT2 POFUT3 POFUT4 POGLUT2 POLB POLD1 POLD3 POLD4 POLDIP3 POLE POLE3 POLE4 POLG POLG2 POLI POLK POLM POLR1B POLR1C
POLR1E POLR1F POLR1G POLR2B POLR2C POLR2D POLR2H POLR2J4 POLR2L POLR2M POLR3A POLR3B POLR3C POLR3D POLR3G POLR3K POLRMT POM121 POM121C POM121L2 POMGNT1 POMP POMT1 POMT2 PON2
POP1 POP4 POP5 POP7 POPDC1 POPDC1-AS1 POR PORCN PORCN-DT POT1 POTEA POU2F1 POU2F2 POU6F1 POU6F2 PP12613 PPA1 PPAN PPAN-P2RY11 PPARG PPARGC1A PPARGC1B PPAT PPBPP1 PPCDC
PPDPF PPEF1 PPFIA1 PPFIA3 PPFIBP1 PPFIBP2 PPHLN1 PPIAP51 PPIB PPID PPIE PPIF PPIG PPIH PPIL2 PPIL3 PPIL4 PPIL6 PPM1A PPM1B PPM1D PPM1F PPM1G PPM1H PPM1K
PPM1K-DT PPM1L PPM1M PPME1 PPOX PPP1CA PPP1CC PPP1R11 PPP1R12A PPP1R12A-AS1 PPP1R12C PPP1R13L PPP1R14A PPP1R14B PPP1R14B-AS1 PPP1R15A PPP1R16B PPP1R18 PPP1R1A PPP1R1C PPP1R26 PPP1R35 PPP1R37 PPP1R3B PPP1R3C
PPP1R3E PPP1R9B PPP2CA PPP2R1A PPP2R1B PPP2R2A PPP2R2B PPP2R2D PPP2R3B PPP2R3C PPP2R5A PPP2R5C PPP2R5CP PPP2R5E PPP3CA PPP3CB PPP3CB-AS1 PPP3CC PPP3R1 PPP4C PPP4R1 PPP4R2 PPP4R3A PPP4R3B PPP4R3B-DT
PPP4R4 PPP5C PPP5D1P PPP6C PPP6R1 PPP6R2 PPP6R3 PPRC1 PPT1 PPT2 PPT2-EGFL8 PPWD1 PQBP1 PRADC1 PRAG1 PRAM1 PRAME PRAME-AS PRANCR PRC1 PRCC PRCD PRCP PRDM1 PRDM10
PRDM10-DT PRDM11 PRDM2 PRDM4 PRDM5 PRDM8 PRDX1 PRDX2 PRDX3 PRDX5 PRDX6 PREB PRELID1 PRELID2 PRELID3A PRELID3B PRELID3BP5 PREP PREP-AS1 PREPL PREX1 PRF1 PRG2 PRH1 PRH1-PRR4
PRICKLE1 PRIM1 PRIM2 PRKAA1 PRKAB1 PRKAB2 PRKACA PRKACB PRKAG1 PRKAG2 PRKAR1A PRKAR2A-AS1 PRKAR2B PRKCA PRKCB PRKCE PRKCH PRKCSH PRKD2 PRKDC PRKG1 PRKN PRKRA PRKRIP1 PRLR
PRMT1 PRMT2 PRMT2IP PRMT3 PRMT5 PRMT7 PRMT9 PRNP PROC PROCA1 PROM1 PRORP PRORSD1P PROS1 PROSER1 PROSER2-AS1 PROSER3 PRPF18 PRPF3 PRPF31 PRPF38B PRPF4 PRPF40A PRPF40B PRPF6
PRPH PRPSAP1 PRR11 PRR12 PRR13 PRR14 PRR14L PRR15 PRR18 PRR20G PRR27 PRR29 PRR3 PRR4 PRR5 PRR5-ARHGAP8 PRR5L PRR7 PRRC2A PRRT1 PRRX1 PRSS12 PRSS2 PRSS22 PRSS30P
PRSS57 PRTG PRTN3 PRUNE2 PRX PRXL2A PRXL2B PSAP PSAT1 PSCA PSD PSD2 PSD3 PSD4 PSEN1 PSEN2 PSENEN PSG1 PSG2 PSIP1 PSKH1 PSMA1 PSMA2 PSMA2P3 PSMA3
PSMA3-AS1 PSMA4 PSMA5 PSMA6 PSMB10 PSMB3 PSMB7 PSMB8 PSMB9 PSMC1 PSMC1P8 PSMC1P9 PSMC2 PSMC3 PSMC3IP PSMC5 PSMC6 PSMD10 PSMD12 PSMD13 PSMD14 PSMD14-DT PSMD3 PSMD4 PSMD5
PSMD6 PSMD7 PSMD8 PSMD9 PSME1 PSME2 PSME3 PSME3IP1 PSME4 PSMF1 PSMG2 PSPH PSRC1 PSTK PSTPIP1 PSTPIP2 PTBP1 PTBP2 PTBP3 PTCD1 PTCD2 PTCH1 PTDSS1 PTDSS2 PTEN
PTGDR PTGER4 PTGES2 PTGES2-DT PTGES3L PTGES3L-AARSD1 PTGFRN PTGR1 PTGR2 PTGR3 PTGS1 PTGS2 PTH2R PTHLH PTK2 PTK2B PTK7 PTMA PTOV1 PTOV1-AS1 PTP4A1 PTP4A2 PTP4A3 PTPA PTPMT1
PTPN1 PTPN12 PTPN13 PTPN21 PTPN22 PTPN4 PTPN6 PTPN7 PTPN9 PTPRA PTPRB PTPRC PTPRE PTPRG PTPRG-AS1 PTPRH PTPRK PTPRO PTPRQ PTPRR PTPRZ1 PTRH1 PTRH2 PTRHD1 PTTG1
PTTG1IP PTX3 PUF60 PUM2 PUM3 PURB PURG PUS1 PUS10 PUS7 PUSL1 PVALB PVT1 PWP1 PWWP2A PWWP2B PWWP3A PXDC1 PXK PXMP4 PXN PXT1 PXYLP1 PYCARD PYCR2
PYCR3 PYGB PYGL PYGO1 PYGO2 PYM1 PYROXD1 PYROXD2 PYURF QNG1 QPCT QPCTL QRICH1 QSER1 QSOX1 QSOX2 QTGAL QTMAN QTMAN-AS1 QTRT1 QTRT2 R3HCC1 R3HDM1 R3HDM2 R3HDM2-DT
RAB10 RAB11A RAB11B RAB11B-AS1 RAB11FIP1 RAB11FIP5 RAB14 RAB17 RAB18 RAB1A RAB1B RAB21 RAB23 RAB24 RAB26 RAB27A RAB27B RAB28 RAB29 RAB2A RAB2B RAB30 RAB30-DT RAB31 RAB33A
RAB33B RAB33B-AS1 RAB34 RAB35 RAB35-AS1 RAB37 RAB39A RAB3D RAB3GAP2 RAB3IL1 RAB42 RAB44 RAB4A RAB4A-AS1 RAB4B RAB5A RAB5C RAB5IF RAB6A RAB6B RAB6C RAB7A RAB7B RAB8A RAB8B
RABEP2 RABEPK RABGAP1L RABGAP1L-DT RABGEF1 RABGGTA RABIF RAC1 RAC1P9 RAC2 RAC3 RACGAP1 RAD1 RAD17 RAD21 RAD23A RAD23B RAD50 RAD51 RAD51-AS1 RAD51B RAD51C RAD51D RAD52 RAD54B
RAD54L RAD9A RAD9B RAE1 RAF1 RAF1P1 RAG1 RAG2 RAI1 RAI14 RALA RALB RALBP1 RALGAPA1 RALGAPA2 RALGAPB RALGDS RALY RAMAC RAN RANBP10 RANBP17 RANBP2 RANBP3 RANBP3-DT
RANBP9 RAP1B RAP1GAP RAP1GAP2 RAP1GDS1 RAP2A RAP2B RAP2C-AS1 RAPGEF1 RAPGEF2 RAPGEF3 RAPGEF4 RAPGEF6 RAPH1 RARA RARA-AS1 RARRES1 RARS2 RASA1 RASA2 RASAL1 RASAL2 RASAL2-AS1 RASAL3 RASGEF1B
RASGEF1C RASGRF1 RASGRP2 RASGRP3 RASGRP4 RASIP1 RASL11B RASSF1 RASSF1-AS1 RASSF2 RASSF3 RASSF3-AS1 RASSF4 RASSF5 RASSF7 RASSF8 RASSF8-AS1 RAVER1 RB1 RB1-DT RBBP4 RBBP5 RBBP8-AS1 RBCK1 RBFADN
RBFOX2 RBFOX3 RBKS RBL1 RBL2 RBM12 RBM12B RBM12B-DT RBM14 RBM14-RBM4 RBM15-AS1 RBM15B RBM17 RBM18 RBM20 RBM22P13 RBM22P4 RBM23 RBM25 RBM26 RBM26-AS1 RBM27 RBM27-POU4F3 RBM28 RBM3
RBM33 RBM34 RBM39 RBM4 RBM42 RBM45 RBM48 RBM4B RBM5 RBM6 RBM7 RBMS1 RBMS3 RBMS3-AS3 RBMX2P1 RBPJ RBSN RBX1 RC3H1 RC3H1-DT RCAN1 RCAN2 RCAN2-DT RCBTB2 RCC1
RCC1L RCC2 RCC2P4 RCCD1 RCHY1 RCN1 RCN2 RCOR1 RCOR2 RCOR3 RD3 RDH10 RDH12 RDH13 RDH14 RDH5 RDM1 RDUR RDX RDXP1 RECQL4 RECQL5 REEP2 REEP5 REEP6
REG4 RELT REN REPIN1 REPS1 REPS2 RER1 RERE RESF1 REST RETN RETREG1 RETREG2 RETSAT REV1 REV3L REX1BD REXO1 REXO2 REXO4 REXO5 RFC2 RFC4 RFC5 RFESD
RFFL RFK RFKP3 RFWD3 RFX1 RFX2 RFX2-AS1 RFX5 RFX5-AS1 RFX8 RGCC RGL1 RGL2 RGL4 RGMB RGMB-AS1 RGP1 RGS10 RGS12 RGS14 RGS18 RGS19 RGS2 RGS20 RGS22
RGS3 RGS5 RGS6 RGS9 RGSL1 RHBDD1 RHBDD2 RHBDD3 RHBDF1 RHBDF2 RHBDL3 RHCE RHEB RHEBL1 RHEX RHNO1 RHOA RHOB RHOBTB2-AS1 RHOBTB3 RHOC RHOF RHOG RHOH RHOJ
RHOQ RHOT1 RHOT2 RIBC1 RIC1 RIC8A RIC8B RIDA RIF1 RIGI RILP RILPL2 RIMKLA RIMKLB RIMOC1 RIMS2 RIN1 RIN3 RINL RINT1 RIOK1 RIOK2 RIOK3 RIOX1 RIPK1
RIPOR1 RIPOR2 RIPOR3 RIPOR3-AS1 RLF RLIM RMC1 RMDN1 RMDN2 RMDN3 RMI1 RMND5B RMP24 RMP64 RN7SK RN7SKP103 RN7SKP104 RN7SKP123 RN7SKP126 RN7SKP13 RN7SKP134 RN7SKP143 RN7SKP168 RN7SKP175 RN7SKP190
RN7SKP192 RN7SKP218 RN7SKP225 RN7SKP261 RN7SKP276 RN7SKP289 RN7SKP30 RN7SKP4 RN7SL1 RN7SL145P RN7SL181P RN7SL2 RN7SL275P RN7SL294P RN7SL308P RN7SL317P RN7SL371P RN7SL380P RN7SL393P RN7SL408P RN7SL423P RN7SL424P RN7SL471P RN7SL492P RN7SL502P
RN7SL520P RN7SL521P RN7SL524P RN7SL542P RN7SL546P RN7SL555P RN7SL570P RN7SL653P RN7SL678P RN7SL692P RN7SL698P RN7SL708P RN7SL717P RN7SL724P RN7SL736P RN7SL774P RN7SL813P RN7SL817P RN7SL822P RN7SL825P RN7SL841P RNA5SP105 RNA5SP106 RNA5SP146 RNA5SP152
RNA5SP208 RNA5SP21 RNA5SP227 RNA5SP233 RNA5SP235 RNA5SP242 RNA5SP243 RNA5SP280 RNA5SP283 RNA5SP334 RNA5SP37 RNA5SP38 RNA5SP394 RNA5SP395 RNA5SP440 RNA5SP478 RNA5SP481 RNA5SP484 RNA5SP49 RNA5SP499 RNA5SP55 RNA5SP60 RNASE11-AS1 RNASE2 RNASE3
RNASE4 RNASE6 RNASE7 RNASEH2A RNASEH2B RNASEH2C RNASEK RNASEK-C17orf49 RNASET2 RND1 RND2 RND3 RNF10 RNF103-CHMP3 RNF111 RNF115 RNF123 RNF125 RNF126 RNF13 RNF138 RNF139 RNF139-DT RNF14 RNF141
RNF144B RNF145 RNF149 RNF152 RNF166 RNF167 RNF168 RNF175 RNF185 RNF187 RNF19A RNF2 RNF207 RNF212 RNF213 RNF213-AS1 RNF214 RNF215 RNF216 RNF216P1 RNF220 RNF222 RNF225 RNF227 RNF24
RNF32 RNF32-DT RNF34 RNF38 RNF40 RNF43 RNF44 RNF5 RNF8 RNFT1 RNFT1-DT RNFT2 RNGTT RNH1 RNLS RNPC3 RNPC3-DT RNPEPL1 RNPS1 RNU1-103P RNU1-19P RNU1-22P RNU1-32P RNU1-38P RNU1-63P
RNU1-65P RNU1-76P RNU105C RNU2-17P RNU2-37P RNU2-51P RNU2-60P RNU2-63P RNU4-2 RNU4-50P RNU4-51P RNU4-9P RNU4ATAC RNU4ATAC18P RNU5A-1 RNU5B-1 RNU5D-1 RNU5E-6P RNU5F-1 RNU5F-7P RNU6-1 RNU6-1027P RNU6-1029P RNU6-1095P RNU6-1105P
RNU6-1110P RNU6-112P RNU6-1160P RNU6-1167P RNU6-1196P RNU6-1203P RNU6-1251P RNU6-1257P RNU6-1262P RNU6-1300P RNU6-1306P RNU6-1322P RNU6-1339P RNU6-144P RNU6-147P RNU6-158P RNU6-163P RNU6-169P RNU6-179P RNU6-182P RNU6-197P RNU6-218P RNU6-219P RNU6-24P RNU6-315P
RNU6-31P RNU6-351P RNU6-362P RNU6-373P RNU6-377P RNU6-398P RNU6-420P RNU6-442P RNU6-44P RNU6-450P RNU6-470P RNU6-475P RNU6-535P RNU6-553P RNU6-55P RNU6-607P RNU6-615P RNU6-643P RNU6-652P RNU6-696P RNU6-711P RNU6-724P RNU6-730P RNU6-752P RNU6-805P
RNU6-828P RNU6-842P RNU6-853P RNU6-889P RNU6-9 RNU6-928P RNU6-92P RNU6-947P RNU6-951P RNU6-998P RNU6ATAC RNU6ATAC32P RNU7-105P RNU7-107P RNU7-143P RNU7-148P RNU7-27P RNU7-45P RNU7-55P RNU7-60P RNU7-7P RNVU1-17 RNVU1-21 RNVU1-23 RNVU1-27
